Compound: ISTRADEFYLLINE
Species: Homo sapiens
Database: DGIdb

Targets (4):
- ADORA1 (adenosine A1 receptor): inhibitor; GuideToPharmacology
- ADORA2A (adenosine A2a receptor): inhibitor; ChEMBL, GuideToPharmacology, TTD, TdgClinicalTrial
- ADORA2B (adenosine A2b receptor): inhibitor; GuideToPharmacology
- ADORA3 (adenosine A3 receptor): inhibitor; GuideToPharmacology
